Organism: Candida albicans SC5314
Source: Gene Ontology annotations
Aspect: biological process
Evidence codes: IBA biological aspect of ancestor; IMP mutant phenotype

Genes annotated directly (204):
- EFG1: acts upstream of or within, IMP PMID:11290709
- RNR1: acts upstream of or within, IMP PMID:12773383
- FGR47: acts upstream of or within, IMP PMID:12773383
- GUP1: acts upstream of or within, IMP PMID:20843317
- FGR51: acts upstream of or within, IMP PMID:12773383
- ARP2: acts upstream of or within, IMP PMID:20141603
- PIN4: acts upstream of or within, IMP PMID:12773383
- CAALFM_C505510CA: acts upstream of or within, IMP PMID:12773383
- TPK2: acts upstream of or within, IMP PMID:10652099; IMP PMID:11886556
- IAH1: acts upstream of or within, IMP PMID:12773383
- CAALFM_C602980CA: acts upstream of or within, IMP PMID:12773383
- RSR1: acts upstream of or within, IMP PMID:12773383
- POB3: acts upstream of or within, IMP PMID:12773383
- MOB2: acts upstream of or within, IMP PMID:18843050
- FGR22: acts upstream of or within, IMP PMID:12773383
- SIN3: acts upstream of or within, IMP PMID:12773383
- SHE3: acts upstream of or within, IMP PMID:19779551
- CEK1 (mitogen-activated serine/threonine-protein kinase): acts upstream of or within, IMP PMID:9596738; IMP PMID:9398674
- MNN2: acts upstream of or within, IMP PMID:16467465; IMP PMID:12773383
- ASC1: acts upstream of or within, IMP PMID:21221944
- CBK1: acts upstream of or within, IMP PMID:12773383
- RPL16A: acts upstream of or within, IMP PMID:12773383
- MAL2: acts upstream of or within, IMP PMID:12773383
- CHO1: acts upstream of or within, IMP PMID:12773383
- RIM9: acts upstream of or within, IMP PMID:22381911
- RHB1: acts upstream of or within, IMP PMID:19095072
- BRE1: acts upstream of or within, IMP PMID:12773383
- BCY1: acts upstream of or within, IMP PMID:14523129
- CDC5: acts upstream of or within, IMP PMID:12773383
- CAALFM_C503480CA: acts upstream of or within, IMP PMID:22438810
- DIP2: acts upstream of or within, IMP PMID:12773383
- SPT5: acts upstream of or within, IMP PMID:12773383
- TUP1: acts upstream of or within, IMP PMID:12773383
- VID27: acts upstream of or within, IMP PMID:12773383
- VPS41: acts upstream of or within, IMP PMID:12773383 | involved in, IBA
- HDA1: acts upstream of or within, IMP PMID:20730094
- SPT6: acts upstream of or within, IMP PMID:20060921; IMP PMID:12773383
- FGR28: acts upstream of or within, IMP PMID:12773383
- ADR1 (DNA-binding transcription factor): acts upstream of or within, IMP PMID:12773383
- BNI4: acts upstream of or within, IMP PMID:12773383
- FGR24: acts upstream of or within, IMP PMID:12773383
- UBR1: acts upstream of or within, IMP PMID:12773383
- CSR1: acts upstream of or within, IMP PMID:12773383
- MRP2: acts upstream of or within, IMP PMID:12773383
- SNF5 (Snf5p): acts upstream of or within, IMP PMID:22359502
- FGR3: acts upstream of or within, IMP PMID:12773383
- VRP1: acts upstream of or within, IMP PMID:20656786
- RFG1: acts upstream of or within, IMP PMID:12773383
- CAALFM_C110880WA: acts upstream of or within, IMP PMID:12773383
- CAALFM_C110710CA: acts upstream of or within, IMP PMID:12773383
- FGR6-10: acts upstream of or within, IMP PMID:12773383
- ZCF11: acts upstream of or within, IMP PMID:12773383 | involved in, IBA
- FGR23: acts upstream of or within, IMP PMID:12773383
- SCH9: acts upstream of or within, IMP PMID:20345900
- PEP7: acts upstream of or within, IMP PMID:17005990
- VPS34: acts upstream of or within, IMP PMID:11065354
- ERG13 (hydroxymethylglutaryl-CoA synthase): acts upstream of or within, IMP PMID:12773383
- GPA2: acts upstream of or within, IMP PMID:15302825; IMP PMID:15673611
- CAS4 (Cas4p): acts upstream of or within, IMP PMID:18843050
- PDE2: acts upstream of or within, IMP PMID:14523128; IMP PMID:12773383
- ESS1: acts upstream of or within, IMP PMID:11805043
- RDI1 (Rdi1p): acts upstream of or within, IMP PMID:12773383
- ECM25: acts upstream of or within, IMP PMID:18368314
- PES1: acts upstream of or within, IMP PMID:19075239
- BUD20: acts upstream of or within, IMP PMID:12773383
- OCH1: acts upstream of or within, IMP PMID:16263704
- FAB1: acts upstream of or within, IMP PMID:12117957
- CAT1 (catalase A): acts upstream of or within, IMP PMID:18352908
- BNI1: acts upstream of or within, IMP PMID:16215178
- RTA4: acts upstream of or within, IMP PMID:12773383
- MEP2: acts upstream of or within, IMP PMID:15819622
- EDC3: acts upstream of or within, IMP PMID:22056521
- RPL6: acts upstream of or within, IMP PMID:12773383
- ECM33 (Ecm33p): acts upstream of or within, IMP PMID:15470113
- APM1: acts upstream of or within, IMP PMID:12773383
- CSI2: acts upstream of or within, IMP PMID:12773383
- BIG1: acts upstream of or within, IMP PMID:16552067
- CCT8: acts upstream of or within, IMP PMID:9846730
- STE13: acts upstream of or within, IMP PMID:12773383
- SKN7: acts upstream of or within, IMP PMID:15039366
- FGR32: acts upstream of or within, IMP PMID:12773383
- FGR38 (Fgr38p): acts upstream of or within, IMP PMID:12773383
- TPS2: acts upstream of or within, IMP PMID:11988502
- FGR13: acts upstream of or within, IMP PMID:12773383
- FCR1: acts upstream of or within, IMP PMID:12773383
- PTC8 (Ptc8p): acts upstream of or within, IMP PMID:19049858
- CAALFM_C103870CA: acts upstream of or within, IMP PMID:12773383
- TFG1: acts upstream of or within, IMP PMID:12773383
- FGR18: acts upstream of or within, IMP PMID:12773383
- CPH1: acts upstream of or within, IMP PMID:7992058; IMP PMID:9596738
- SNQ2: acts upstream of or within, IMP PMID:12773383
- FGR16: acts upstream of or within, IMP PMID:12773383
- CAALFM_C302760CA: acts upstream of or within, IMP PMID:19779551
- DCK1: acts upstream of or within, IMP PMID:12773383
- CLA4: acts upstream of or within, IMP PMID:9259554 | involved in, IBA
- SNF4: acts upstream of or within, IMP PMID:12773383
- KIC1: acts upstream of or within, IMP PMID:18843050
- HST7: acts upstream of or within, IMP PMID:9596738; IMP PMID:8917572
- GCN4: acts upstream of or within, IMP PMID:24570481; IMP PMID:16215176; IMP PMID:15274137
- KAR3: acts upstream of or within, IMP PMID:18586948
- SNT1 (Snt1p): acts upstream of or within, IMP PMID:12773383
- ERG1 (squalene monooxygenase): acts upstream of or within, IMP PMID:16246085
- FGR41: acts upstream of or within, IMP PMID:12773383
- SSK1 (mitogen-activated protein kinase kinase kinase): acts upstream of or within, IMP PMID:10639412
- CAALFM_C307670WA: acts upstream of or within, IMP PMID:12773383
- CDS1 (phosphatidate cytidylyltransferase): acts upstream of or within, IMP PMID:12773383
- GPI7 (mannose-ethanolamine phosphotransferase): acts upstream of or within, IMP PMID:11994163
- MYO5: acts upstream of or within, IMP PMID:12455956; IMP PMID:15470256
- FGR15 (Fgr15p): acts upstream of or within, IMP PMID:12773383
- CAALFM_C302290WA: acts upstream of or within, IMP PMID:12773383
- ARC40: acts upstream of or within, IMP PMID:12773383
- ALO1: acts upstream of or within, IMP PMID:11349062
- FGR34 (Fgr34p): acts upstream of or within, IMP PMID:12773383
- HGT12 (Hgt12p): acts upstream of or within, IMP PMID:16084700
- KRE5: acts upstream of or within, IMP PMID:15590817
- SOG2: acts upstream of or within, IMP PMID:18843050
- CEK2: acts upstream of or within, IMP PMID:12773383
- TSC2: acts upstream of or within, IMP PMID:19095072
- ENP1: acts upstream of or within, IMP PMID:12773383
- FGR12: acts upstream of or within, IMP PMID:12773383
- STE23: acts upstream of or within, IMP PMID:12773383
- DAC1: acts upstream of or within, IMP PMID:11705974
- MLT1: acts upstream of or within, IMP PMID:12773383
- POP2: acts upstream of or within, IMP PMID:21299651
- PMT6: acts upstream of or within, IMP PMID:10809683
- IPT1: acts upstream of or within, IMP PMID:16246085
- NOC2: acts upstream of or within, IMP PMID:12773383
- OLE1: acts upstream of or within, IMP PMID:15184585
- FGR6-3: acts upstream of or within, IMP PMID:12773383
- NRG1 (Nrg1p): acts upstream of or within, IMP PMID:16087738
- CDC19: acts upstream of or within, IMP PMID:12773383
- CAALFM_CR07570WA: acts upstream of or within, IMP PMID:12773383
- SHA3 (putative serine/threonine protein kinase): acts upstream of or within, IMP PMID:12773383
- CPP1: acts upstream of or within, IMP PMID:9398674
- NDH51: acts upstream of or within, IMP PMID:12081465
- CMP1: acts upstream of or within, IMP PMID:12753189
- CZF1: acts upstream of or within, IMP PMID:12773383
- CAALFM_CR08430WA: acts upstream of or within, IMP PMID:12773383
- FGR46: acts upstream of or within, IMP PMID:12773383
- FGR10: acts upstream of or within, IMP PMID:12773383
- PHHB: acts upstream of or within, IMP PMID:12773383
- HEX3: acts upstream of or within, IMP PMID:12773383
- PMT1: acts upstream of or within, IMP PMID:9694829; IMP PMID:10809683
- DDR48: acts upstream of or within, IMP PMID:18509269
- BNA4: acts upstream of or within, IMP PMID:12773383
- YTM1: acts upstream of or within, IMP PMID:12773383
- CYR1: acts upstream of or within, IMP PMID:16267276
- FGR14: acts upstream of or within, IMP PMID:12773383
- KEM1: acts upstream of or within, IMP PMID:15183877
- LIP5: acts upstream of or within, IMP PMID:12773383
- WAL1: acts upstream of or within, IMP PMID:15075276; IMP PMID:20656786
- SSU1: acts upstream of or within, IMP PMID:12773383
- FGR2: acts upstream of or within, IMP PMID:12773383
- CCR4: acts upstream of or within, IMP PMID:21299651; IMP PMID:12773383
- TOP2: acts upstream of or within, IMP PMID:22203422
- PLD1: acts upstream of or within, IMP PMID:11283284
- FGR50: acts upstream of or within, IMP PMID:12773383
- VMA7: acts upstream of or within, IMP PMID:15870472
- SMC5: acts upstream of or within, IMP PMID:12773383
- ERG5: acts upstream of or within, IMP PMID:12773383
- DCK2: acts upstream of or within, IMP PMID:12773383
- PEP8: acts upstream of or within, IMP PMID:12773383
- DYN1 (dynein heavy chain): acts upstream of or within, IMP PMID:15590831
- GPR1 (Gpr1p): acts upstream of or within, IMP PMID:15673611
- CAALFM_C111120CA: acts upstream of or within, IMP PMID:12773383
- FGR17: acts upstream of or within, IMP PMID:12773383
- ESC4: acts upstream of or within, IMP PMID:12773383
- GOA1: acts upstream of or within, IMP PMID:19717740
- PSD1: acts upstream of or within, IMP PMID:20132453
- IMH3: acts upstream of or within, IMP PMID:20571955
- BRG1: acts upstream of or within, IMP PMID:12773383
- FGR27: acts upstream of or within, IMP PMID:12773383
- FCY2: acts upstream of or within, IMP PMID:12773383
- CSC25: acts upstream of or within, IMP PMID:12773383
- KIP4: acts upstream of or within, IMP PMID:12773383
- AFT2: acts upstream of or within, IMP PMID:20595261
- HYM1: acts upstream of or within, IMP PMID:18843050
- GIR2: acts upstream of or within, IMP PMID:12773383
- ECM29: acts upstream of or within, IMP PMID:12773383
- FGR37: acts upstream of or within, IMP PMID:12773383
- FGR29: acts upstream of or within, IMP PMID:12773383
- PGA26 (Pga26p): acts upstream of or within, IMP PMID:21439008
- ECM4 (omega-class glutathione transferase): acts upstream of or within, IMP PMID:12773383
- FGR39: acts upstream of or within, IMP PMID:12773383
- IRS4: acts upstream of or within, IMP PMID:16151204
- CDC39: acts upstream of or within, IMP PMID:12773383; IMP PMID:20141603
- FGR6-4 (Fgr6-4p): acts upstream of or within, IMP PMID:12773383
- CHT2: acts upstream of or within, IMP PMID:19779551
- UME6: acts upstream of or within, IMP PMID:18216277
- TPI1: acts upstream of or within, IMP PMID:12773383
- SET3: acts upstream of or within, IMP PMID:12773383
- CRZ1: acts upstream of or within, IMP PMID:16468987
- CST20: acts upstream of or within, IMP PMID:9596738 | involved in, IBA
- RAV2: acts upstream of or within, IMP PMID:12773383
- RCK2: acts upstream of or within, IMP PMID:20402792
- RAS2: acts upstream of or within, IMP PMID:12773383
- VPS52: acts upstream of or within, IMP PMID:20141603
- MHP1: acts upstream of or within, IMP PMID:12773383
- ASH1: acts upstream of or within, IMP PMID:12446785
- TSC11 (TORC2 complex subunit): acts upstream of or within, IMP PMID:12773383
- RPO21: acts upstream of or within, IMP PMID:12773383
- GLN3 (nitrogen-responsive transcriptional regulator): acts upstream of or within, IMP PMID:17369441
- SRG1: acts upstream of or within, IMP PMID:12773383
- NRG2: acts upstream of or within, IMP PMID:12773383

Genes annotated directly: involved in, IBA (4):
CAALFM_CR03180WA GTR1 KOG1 ZCF23

Further genes annotated to more specific terms (44):
- FET99 (Fet99p)
- SYG1 (Syg1p)
- CAALFM_CR08680CA (uncharacterized protein)
- GCN1 (Gcn1p)
- FET34 (ferroxidase)
- RIM15 (protein kinase)
- CFL1 (Cfl1p)
- SEF1 (Sef1p)
- PHO4 (phosphate-sensing transcription factor)
- SAK1
- FET3 (ferroxidase)
- SMF11
- AHR1 (Zn(II)2Cys6 transcription factor AHR1)
- FET31 (Fet31p)
- REG1 (protein phosphatase regulator)
- CAALFM_CR08050CA (uncharacterized protein)
- ATG13
- FTR1 (high-affinity iron permease)
- NPR2 (nitrogen permease regulating protein)
- ATG1 (serine/threonine protein kinase)
- FBP1 (fructose 1,6-bisphosphate 1-phosphatase)
- SDS24 (Sds24p)
- APG7 (Apg7p)
- SUR7 (Sur7p)
- CDC14 (phosphoprotein phosphatase)
- DSE1 (Dse1p)
- CAALFM_C300790WA (serine/threonine protein kinase)
- GAL10 (bifunctional UDP-glucose 4-epimerase/aldose 1-epimerase)
- SEH1 (Seh1p)
- CAALFM_C305450CA (uncharacterized protein)
- MP65 (putative family 17 glucosidase)
- ATG11
- ATG18
- CAALFM_CR01130WA (uncharacterized protein)
- CGA1
- AUT7 (ubiquitin-like protein)
- MEP1 (ammonium permease)
- HSL1 (protein kinase)
- FRP1 (Frp1p)
- RIM101 (alkaline-responsive transcriptional regulator)
- MBF1 (Mbf1p)
- FET33 (putative oxidoreductase)
- ATG5
- CAALFM_C402670WA (beclin 1)

GO term: cellular response to starvation
Any process that results in a change in state or activity of a cell (in terms of movement, secretion, enzyme production, gene expression, etc.) as a result of deprivation of nourishment.
Identifier: GO:0009267
Parent terms: is a cellular response to nutrient levels; is a cellular response to stress; is a response to starvation
Child terms with annotated genes: cellular response to nitrogen starvation (15); cellular response to sulfate starvation (1); cellular response to iron ion starvation (13); cellular response to phosphate starvation (2); cellular response to amino acid starvation (6); cellular response to glucose starvation (16)
